Organism: Homo sapiens
Source: miEAA, NPInter mature

microRNAs (9):
hsa-miR-138-2-3p, hsa-miR-143-3p, hsa-miR-3184-3p, hsa-miR-331-3p, hsa-miR-3529-5p, hsa-miR-379-3p, hsa-miR-423-5p, hsa-miR-494-3p, hsa-miR-6088

microRNA set: RP11-521B24.5
